rhombomere 10
Mus musculus, Enrichr library Allen Brain Atlas

Set type: genes expressed above or below the brain average in a brain structure
Resource: http://www.brain-map.org/

Up-regulated or higher (301):
A2m, A4galt, Abca7, Abcb11, Abcc2, Abhd11, Abtb2, Adam19, Adcy7, Adgrf1, Adm, Agbl1, Agpat3, Aif1, Alox12, Alppl2, Anln, Ano2, Anxa2, Apol6, Arg1, Aspn, Atp10b, Atp2c2, Bach2,
Baz2b, Bdkrb2, Bpifa3, Brdt, Btbd1, C11ORF70, C16ORF13, C1ORF53, C20ORF195, C2cd2, C3ORF30, C3ORF52, C5ar1, C7ORF31, Ca13, Calcb, Capg, Casp8ap2, Cast, Cd46, Cdkn2b, Cenpp, Cep57, Chodl, Cldn17,
Clybl, Cndp1, Cngb3, Cnih3, Cnot6, Cop1, Cpt1a, Cradd, Creb3l1, Cst11, Cth, Ctsw, Cyp26b1, Dapk2, Dbh, Dhrs9, Dnajb7, Dnajc3, Dpm3, Dpysl4, Ears2, Efhd1, Elf4, Endog, Entrep1,
Ercc8, Esyt1, Etv3, F2rl2, Faim, Fam170a, Fam170b, Fam76b, Fbxo36, Fgb, Fgf13, Fgf20, Fktn, Foxi1, Frrs1, Frs3, G0s2, Gab1, Gal, Gbx2, Gcnt2, Gcnt3, Gemin4, Gfap, Ggn,
Gja8, Gjd2, Glt1d1, Glyat, Gp2, Gpsm3, Gpx7, Grin3b, Gyg1, H1f8, H3c8, Hars2, Hcrtr2, Hmgcll1, Hoxa2, Hoxb5, Hoxb6, Hoxc4, Hs1bp3, Hscb, Hspb1, Ift54, Iho1, Ikzf1, Ikzf4,
Il17rc, Il20ra, Ing5, Insig1, Iqcf5, Itga3, Itpr3, Kank2, Kcna7, Kcng1, Kcnj14, Kcp, Kctd5, Kdm2b, Klhl15, Krt32, Krt81, Layn, Letmd1, Lgals1, Lgsn, Lhx5, Lmo2, LOC101928991, Lrrc10b,
Lrrc34, Lrrc8e, Lrriq4, Lsm6, Ly75, Med8, Mettl22, Mki67, Mlxipl, Mogat1, Morc4, Mpp4, Mpz, Mpzl2, Msh6, Msn, Mtbp, Mtf2, Myb, Myh7, Myom2, Ncoa4, Ndufaf1, Nfam1, Nfatc2ip,
Nrf1, Nfe2l2, Nfkbie, Nipal4, Nmral1, Nmu, Myc, Nox1, Npc1l1, Nsmce1, Ocm, Or52l1, Osgepl1, Otog, Palb2, Paqr3, Pcdhb2, Pde4b, Pdlim2, Pex11b, Pfkfb1, Pigw, Pla2g10, Pla2g12a, Pla2g4a,
Plcd4, Pou4f1, Ppil1, Prss21, Prss42, Prss45, Ptk7, Ptpn18, Ptpn7, Ptprt, Rab38, Rabl3, Rarres1, Rbm3, Rbmx2, Rilp, Rims4, Riok1, Rnf20, Rpia, Ryr3, Sack1e, Sart1, Sdr16c5, Selenov,
Sell, Sema4a, Sema5b, Sephs1, Setbp1, Sfmbt2, Sfrp1, Shh, Shq1, Skp2, Slamf9, Slc10a4, Slc12a7, Slc12a8, Slc16a10, Slc18a3, Slc22a13, Slc25a31, Slc4a8, Slc5a7, Slc6a16, SLCO6A1, Snx22, Spesp1, Sprr1a,
Sprr3, Spz1, Srprb, St8sia4, Stat3, Stat5a, Stil, Sync, Taf13, Taf1d, Tas1r3, TAS2R4, TAS2R41, Tcfl5, Tinag, Tmc4, Tmed6, Tmem160, Tnni3, Tns2, Tomm40, Top2a, Tprkb, Tram2, Trib3,
Troap, Tsc22d4, Tshb, Tssc4, Ttc34, Ttll9, Ube2g2, Ubqlnl, Ubxn7, Unc93a, Uts2, Vit, Vrtn, Vsx2, Wee2, Wif1, Wnt2b, Wnt8b, Zfp474, Zfp503, Zfp750, ZNF384, ZNF408, ZNF438, ZNF502,
ZNF729

Down-regulated or lower (300):
Acad10, Acot2, Actg1, Adipoq, Aebp2, Alas1, Aldh3a2, Ammecr1l, Ank3, Apba3, Apip, Arcn1, Arfgap1, Arfgap3, Arhgef6, Arid4a, Arl2bp, Arl3, Armcx2, Atad1, Atat1, Atg13, Atp1b1, Atp5pd, Atp6v0d1,
Atp6v1f, Atxn7l1, Bbs4, Bbs9, Bcap29, Blcap, Blk, Bmp8a, Bod1, Brip1, Brox, Btbd6, Bzw1, C12ORF10, C1ORF43, C6ORF62, Ca4, Card6, Cbx7, Ccnk, Cd69, Cdc23, Cdk17, Cend1, Chd3,
Chpf2, Cilk1, Cirbp, Ckap5, Clp1, Clstn3, Cnpy3, Cog2, Commd3, Copz1, Creb3, Csf3r, Ctdspl2, Cul3, Cybb, Dcaf13, Ddx24, Deaf1, Dhx8, Dnaja3, Dnajc10, Dnajc13, Dnajc4, Dolpp1, Dvl1,
Echdc1, Edc4, Eef1g, Ehd2, Eif2ak1, Eif3i, Eif4e2, Elf1, Elfn2, Enox1, Epha5, Esco1, Etf1, Fam110a, Fam20b, Fcho1, Fga, Fkbp1a, Flcn, Flot1, Foxo3, Fry, Gabra1, Gabrb2, Gamt,
Gapvd1, Ggt7, Galt, Glt6d1, Gnl2, Gpr50, Gps1, Gpx4, Gramd1a, Grk6, H4c16, Haus5, Hbs1l, Hcfc1, Hcfc2, Herc1, Hnrnpab, Hnrnpk, Hnrnpl, Hsbp1, Inha, Ino80, Iqgap1, Isca1, Itch,
Kbtbd7, Kctd11, KIAA0226, KIAA1324, Klf2, Lactb2, Lbh, Lemd2, Lin37, Lrp1, Lrp6, Lrpap1, Lrrn3, Luc7l, Luc7l3, Maf1, Mapk8ip1, Mark3, Mat2a, Matn4, Mau2, Mccc2, Mcrip1, Med27, Med29,
Mettl16, Mfap3, Mid1, Mif4gd, Mis12, Mlycd, Mprip, Mrpl1, Mrps16, Mrps27, Mta1, Psap, Mxd4, Ncoa3, Necap1, Nherf1, Nme7, Npepps, Nucks1, Nudc, Nudt3, Nup88, Nwd1, Oaf, Olfml3,
Or9q1, Pa2g4, Pafah1b2, Palm, Pank1, Pcgf1, Pdcd5, Pde4dip, Pdzd4, Pea15a, Pex3, Phlda1, Pik3ip1, Pkm, Pla2g4e, Plagl1, Plekha7, Pmm2, Pmvk, Ppme1, Ppp1r26, Ppp4r4, Ppp6r1, Ppp6r2, Prkrip1,
Prr12, Psma1, Pten, Ptges2, Ptpn11, Ptprn2, Pxdn, Pygo1, Rab24, Rac1, Rap2a, Rbm12, Rbm34, Rce1, Relch, Rhbdl1, Rnasek, Rnf14, Rpl11, Rpl13, Rpl22, Rpl28, Rps14, Rps15a, Rps3,
Rptor, Rtn1, Sack1g, Sdhc, Selenom, Senp6, Setd3, Setx, Sfi1, Sh2d5, Sh3d19, Sh3rf2, Slain1, Slc16a13, Slc1a5, Slc25a23, Slc35f4, Slc39a10, Smap1, Smg7, Snd1, Snrnp70, Sox9, Spats2, Spcs1,
Specc1l, Spred1, Srrt, St3gal4, Stk16, Sun1, Suz12, Sys1, Taf1a, Tbc1d8, Tdrd5, Tdrkh, Tef, Tent5a, Thyn1, Tm4sf5, Tm9sf3, Tmeff2, Tmem106b, Tmem132a, Tmem222, Tnfrsf17, Tnr, Trim32, Trpt1,
Trub2, Tsnax, Ttc5, Tubgcp5, Tusc3, Ube2d3, Ube2h, Ube2m, Ubp1, Ubr3, Unkl, Usp4, Vps26a, Vti1b, Wrnip1, Xab2, Xpc, Ypel2, Zeb1, Zfp280d, Zfp46, Zgpat, Zmynd11, ZNF236, ZNF644
